# POU2F1 (POU class 2 homeobox 1) (part 1 of 3)

Organism: Homo sapiens
Source: GTRD 20.06
Method: at least one ChIP-seq meta-cluster of the factor in the promoter, -1000 to +100 bp from the transcription start site

Bound genes (9046):
AAAS, AAK1, AAMDC, AAMP, AAR2, AARS1, AARS2, AARSD1, AASDH, AASDHPPT, AASS, AATBC, ABCA11P, ABCA12, ABCA15P, ABCA4, ABCA7, ABCB1, ABCB6, ABCB8, ABCB9, ABCC10, ABCC12, ABCC2, ABCC4,
ABCC5, ABCC5-AS1, ABCD2, ABCD3, ABCD4, ABCE1, ABCF2, ABCF3, ABCG2, ABHD12, ABHD13, ABHD16A, ABHD17B, ABHD18, ABHD2, ABHD5, ABHD8, ABI1, ABI2, ABL1, ABLIM1, ABR, ABRACL, ABRAXAS1, ABRAXAS2,
ABT1, ABTB2, ABTB3, AC002310.4, AC003991.1, AC004053.1, AC004492.1, AC004584.1, AC004594.1, AC004771.4, AC004870.4, AC004895.1, AC004917.1, AC005005.3, AC005280.1, AC005304.1, AC005523.1, AC005562.1, AC005609.5, AC005618.1, AC005696.1, AC005759.1, AC005779.2, AC005786.2, AC005920.3,
AC005921.2, AC005972.1, AC005972.3, AC006238.1, AC006449.1, AC006504.7, AC006960.3, AC006974.1, AC006974.2, AC007375.3, AC007497.1, AC007601.2, AC007686.3, AC007878.1, AC007881.3, AC007952.4, AC008083.3, AC008250.2, AC008269.2, AC008403.3, AC008438.2, AC008440.3, AC008443.3, AC008443.4, AC008572.1,
AC008601.1, AC008655.2, AC008686.1, AC008703.1, AC008734.2, AC008764.2, AC008764.5, AC008875.1, AC008897.2, AC009053.2, AC009054.1, AC009097.4, AC009127.1, AC009139.1, AC009148.1, AC009309.1, AC009403.2, AC009509.2, AC009522.1, AC009686.1, AC009803.2, AC009812.1, AC010205.1, AC010271.2, AC010319.5,
AC010325.2, AC010327.5, AC010336.1, AC010336.3, AC010387.1, AC010761.5, AC010761.6, AC010883.1, AC010976.1, AC010997.3, AC010997.5, AC011445.2, AC011466.1, AC011481.1, AC011495.3, AC011498.1, AC011516.1, AC011815.1, AC012038.1, AC012313.7, AC012313.9, AC012368.1, AC012564.1, AC013565.3, AC013726.1,
AC013731.1, AC015726.1, AC015795.1, AC015849.2, AC015853.2, AC015908.4, AC015967.1, AC016257.1, AC016383.1, AC016687.2, AC016738.1, AC016831.1, AC017053.1, AC018358.1, AC018521.2, AC018607.1, AC018653.3, AC018761.2, AC018809.2, AC019209.3, AC020551.1, AC020908.2, AC020922.4, AC020978.3, AC020978.5,
AC022146.2, AC022154.1, AC022201.2, AC022916.1, AC023509.3, AC024575.1, AC025283.2, AC025437.4, AC026462.4, AC026585.1, AC026691.1, AC026770.1, AC027088.2, AC027343.3, AC027601.3, AC027644.3, AC027682.4, AC034102.3, AC051619.6, AC051619.7, AC051619.8, AC053503.5, AC063948.1, AC063977.6, AC064801.1,
AC064836.3, AC068025.2, AC068389.2, AC068473.5, AC068672.1, AC068790.6, AC068831.6, AC072062.1, AC073218.1, AC073389.1, AC073657.1, AC073842.1, AC073842.2, AC073957.1, AC074032.1, AC074044.1, AC074050.2, AC074286.1, AC078828.1, AC078960.1, AC079305.1, AC079328.2, AC079384.1, AC079414.3, AC079790.1,
AC079907.1, AC083843.2, AC083880.1, AC084018.1, AC084082.1, AC084346.1, AC087239.1, AC087388.1, AC087897.2, AC090023.2, AC090527.3, AC090679.2, AC090844.2, AC091062.1, AC091182.2, AC091271.1, AC091965.1, AC092069.1, AC092171.4, AC092279.1, AC092295.1, AC092435.1, AC092447.4, AC092634.4, AC092811.1,
AC092941.2, AC092944.1, AC093074.1, AC093620.1, AC093627.7, AC093857.1, AC096536.2, AC096588.1, AC096920.1, AC097173.2, AC097641.2, AC099508.1, AC099509.2, AC099681.2, AC100791.2, AC100872.2, AC103591.3, AC103724.3, AC103925.1, AC104036.1, AC104072.1, AC104389.2, AC104389.5, AC104461.1, AC104506.1,
AC104564.4, AC104662.2, AC104777.1, AC105137.2, AC106791.2, AC106874.1, AC107241.1, AC107884.2, AC108134.2, AC108482.1, AC108868.2, AC110792.3, AC111152.2, AC112220.2, AC112907.3, AC114546.2, AC114956.1, AC117386.2, AC118658.1, AC118754.2, AC118755.2, AC121338.2, AC123786.1, AC123912.1, AC125494.1,
AC125494.2, AC125613.1, AC127002.2, AC128709.1, AC129492.2, AC131211.1, AC131212.1, AC131235.3, AC132872.1, AC133550.3, AC134349.1, AC135012.2, AC135048.3, AC135050.5, AC135178.4, AC135507.1, AC137590.2, AC137630.3, AC139530.1, AC142472.1, AC231533.1, AC239800.2, AC242426.2, AC242426.3, AC243571.2,
AC244453.1, AC244453.3, AC244517.11, AC245014.1, AC245014.3, AC245052.1, AC245060.6, AC246680.1, ACAA1, ACACA, ACAD9, ACADSB, ACAP1, ACAT2, ACBD3, ACBD4, ACBD5, ACE, ACIN1, ACO2, ACOT7, ACOT8, ACOX1, ACP3, ACP6,
ACSBG1, ACSBG2, ACSL3, ACSM1, ACSS2, ACTA2, ACTA2-AS1, ACTB, ACTL6A, ACTMAP, ACTN1, ACTN3, ACTN4, ACTR1A, ACTR1B, ACTR2, ACTR3B, ACTR6, ACVR1B, ACYP1, ACYP2, AD000671.3, ADA, ADAM10, ADAM15,
ADAM17, ADAM9, ADAMTS17, ADAMTS3, ADAMTS6, ADAMTS7P4, ADAMTSL4, ADAP2, ADAR, ADARB1, ADAT1, ADAT3, ADCYAP1, ADD2, ADD3, ADD3-AS1, ADGRB2, ADGRE3, ADGRF3, ADGRL1-AS1, ADGRL4, ADI1, ADK, ADM, ADNP,
ADNP2, ADO, ADORA2A, ADPRH, ADPRHL1, ADPRM, ADPRS, ADRA1A, ADRM1, ADSL, ADSS2, AEN, AF129075.2, AF131215.7, AFDN, AFF1, AFF3, AFG1L, AFG2A, AFG2B, AFMID, AFTPH, AGAP1-IT1, AGAP2, AGBL2,
AGBL3, AGBL5, AGBL5-AS1, AGFG2, AGGF1, AGMO, AGO1, AGPAT1, AGPAT5, AGR2, AGRN, AHCTF1, AHCY, AHCYL1, AHCYL2, AHI1, AHR, AHRR, AHSA1, AIDA, AIF1L, AIMP1, AIMP2, AIP, AIRIM,
AJ003147.1, AJ239318.1, AJUBA, AK2, AK9, AKAP1, AKAP13, AKAP8, AKAP8L, AKAP9, AKIRIN2, AKR1A1, AKR1C3, AKR1C4, AKR1D1, AKT1S1, AKT2, AKTIP, AL008635.1, AL008718.2, AL009181.1, AL020997.2, AL021878.2, AL022323.2, AL022323.3,
AL031056.1, AL031123.2, AL031274.1, AL033528.2, AL034428.1, AL034548.1, AL049780.2, AL080284.1, AL096799.1, AL109811.4, AL117332.1, AL118556.1, AL121672.1, AL121768.1, AL121790.2, AL121820.2, AL121906.2, AL122023.1, AL132801.1, AL132857.1, AL133410.1, AL133551.1, AL135902.2, AL136114.1, AL136115.1,
AL136361.1, AL136987.1, AL137009.1, AL137802.2, AL137856.1, AL138831.1, AL138831.2, AL138966.2, AL139035.1, AL139099.4, AL139288.1, AL139412.1, AL157373.2, AL157938.2, AL158151.3, AL160291.1, AL160313.1, AL161668.1, AL161756.1, AL161937.1, AL162171.1, AL162258.2, AL162591.2, AL162595.2, AL163953.1,
AL353604.1, AL353708.3, AL354919.2, AL355001.2, AL355075.4, AL355297.2, AL355303.1, AL355472.2, AL355482.1, AL355974.1, AL356019.1, AL356441.1, AL356488.2, AL356859.1, AL356966.1, AL357033.3, AL357078.1, AL358472.4, AL358613.2, AL359711.2, AL359745.1, AL360012.1, AL365295.1, AL365436.2, AL391069.3,
AL392172.1, AL445190.1, AL449266.1, AL451069.2, AL451085.1, AL512604.3, AL583839.1, AL589990.1, AL590422.1, AL590705.1, AL590714.1, AL591222.1, AL592295.4, AL627171.1, AL645608.1, AL645941.1, AL672277.1, AL691403.2, AL691482.3, AL731577.2, AL807752.2, ALCAM, ALDH16A1, ALDH18A1, ALDH1A1,
ALDH1A3-AS1, ALDH3A2, ALDH3B2, ALDH4A1, ALDH6A1, ALDOC, ALG1, ALG10, ALG10B, ALG11, ALG1L9P, ALG2, ALG3, ALG9, ALK, ALKBH1, ALKBH2, ALKBH3, ALKBH4, ALKBH5, ALKBH6, ALKBH7, ALKBH8, ALOX12B, ALPK1,
ALPL, ALS2, AMBRA1, AMER1, AMIGO3, AMPD3, AMTN, ANAPC1, ANAPC10, ANAPC13, ANAPC15, ANAPC15P2, ANAPC16, ANAPC5, ANAPC7, ANGEL1, ANGEL2, ANGPT1, ANGPTL3, ANGPTL8, ANK1, ANK3, ANKDD1B, ANKFY1, ANKH,
ANKHD1, ANKHD1-DT, ANKHD1-EIF4EBP3, ANKMY1, ANKMY2, ANKRD11, ANKRD12, ANKRD13A, ANKRD13C, ANKRD13C-DT, ANKRD17, ANKRD2, ANKRD22, ANKRD24, ANKRD28, ANKRD29, ANKRD34A, ANKRD34C-AS1, ANKRD35, ANKRD40CL, ANKRD42, ANKRD42-DT, ANKRD49, ANKRD53, ANKRD54,
ANKS1A, ANKS1B, ANKS3, ANKUB1, ANKZF1, ANO10, ANO7, ANO8, ANP32A, ANP32E, ANPEP, ANXA2R, ANXA4, AOC2, AOPEP, AP000640.1, AP000692.2, AP000769.2, AP000781.1, AP000892.1, AP000944.1, AP001107.5, AP001160.3, AP001178.1, AP001267.2,
AP001412.1, AP001432.1, AP001437.1, AP001619.1, AP001893.3, AP003068.1, AP003419.2, AP003419.3, AP003680.1, AP005242.3, AP005329.3, AP006623.1, AP1AR, AP1B1P1, AP1G1, AP1G2, AP1M1, AP1M2, AP1S3, AP2A1, AP2A2, AP2B1, AP2M1, AP2S1, AP3B1,
AP3B2, AP3D1, AP3M1, AP3M2, AP3S1, AP3S2, AP4B1, AP4E1, AP4S1, AP5M1, APBA3, APBB2, APBB3, APC, APEH, APELA, APEX2, APH1A, API5, APIP, APLF, APLP1, APLP2, APOBEC3D, APOBEC3G,
APOBEC4, APOD, APOLD1, APOOL, APPL1, APTX, AQP11, AQP7, AQR, AR, ARAF, ARAP1, ARAP2, ARAP2-AS1, ARB2A, AREL1, ARF3, ARF4, ARF6, ARFIP1, ARG2, ARHGAP1, ARHGAP11A, ARHGAP11B-DT, ARHGAP18,
ARHGAP19, ARHGAP19-SLIT1, ARHGAP21, ARHGAP24, ARHGAP26, ARHGAP27, ARHGAP32, ARHGAP33, ARHGAP5, ARHGEF10, ARHGEF11, ARHGEF16, ARHGEF17, ARHGEF19, ARHGEF25, ARHGEF26, ARHGEF26-AS1, ARHGEF37, ARHGEF39, ARHGEF7, ARHGEF9, ARID1A, ARID3B, ARID4A, ARID4B,
ARIH1, ARK2N, ARL1, ARL13B, ARL14EP, ARL15, ARL2, ARL2-SNX15, ARL4A, ARL5A, ARL5B, ARL6IP1, ARL6IP5, ARL6IP6, ARLNC1, ARMC1, ARMC2, ARMC5, ARMC8, ARMCX5, ARMCX5-GPRASP2, ARMCX6, ARMH1, ARMH3, ARMH4,
ARNT, ARPC3, ARPC4, ARPC4-TTLL3, ARPC5, ARPC5L, ARRDC1, ARRDC3, ARRDC4, ARSB, ARSG, ARSK, ART5, ARTN, ARV1, ASAH1, ASB1, ASB16, ASB16-AS1, ASB18, ASB7, ASB8, ASB9, ASCC2, ASF1B,
ASGR1, ASH1L, ASNSD1, ASPA, ASPH, ASPHD1, ASPM, ASTE1, ASXL1, ASXL2, ATAD2, ATAD2B, ATAD5, ATCAY, ATF2, ATF3, ATF4, ATF5, ATF6, ATF6-DT, ATF6B, ATF7, ATF7-NPFF, ATF7IP, ATF7IP2,
ATG10, ATG101, ATG12, ATG13, ATG14, ATG16L1, ATG16L2, ATG2A, ATG3, ATG4A, ATG4C, ATG5, ATG7, ATG9A, ATIC, ATL3, ATM, ATOH1, ATOSB, ATP13A1, ATP13A2, ATP13A4, ATP1B2, ATP1B3, ATP2A1,
ATP2B2, ATP2B4, ATP2C2, ATP5F1A, ATP5F1B, ATP5F1D, ATP5IF1, ATP5MC1, ATP5MC2, ATP5ME, ATP5MF, ATP5MF-PTCD1, ATP5MJ, ATP5MK, ATP5PB, ATP5PD, ATP6AP1, ATP6AP1-DT, ATP6AP2, ATP6V0A1, ATP6V0A2, ATP6V0C, ATP6V0CP3, ATP6V0E2, ATP6V1D,
ATP6V1E1, ATP6V1F, ATP6V1G1, ATP6V1G2, ATP6V1G2-DDX39B, ATP7B, ATP8A1, ATP8B2, ATP8B3, ATP8B4, ATP9A, ATP9B, ATPAF1, ATPAF2, ATPSCKMT, ATR, ATRAID, ATRX, ATXN1L, ATXN3, ATXN7L1, ATXN7L2, ATXN7L3B, AUP1, AURKA,
AURKAIP1, AURKB, AVEN, AVL9, AVPR1B, AVPR1B-DT, AXDND1, AXIN2, AZGP1, AZGP1P1, AZGP1P2, AZI2, AZIN1, AZIN2, B2M, B3GALT2, B3GALT9, B3GAT3, B3GNT4, B4GALNT3, B4GALT4, B4GAT1, B4GAT1-DT, B9D2, BABAM1,
BACE1, BACE2, BACH2, BAD, BAG1, BAG3, BAG6, BAHCC1, BAIAP2L2, BAIAP3, BAK1, BANF1, BANP, BARX1, BARX1-DT, BATF, BAX, BAZ1A, BAZ1A-AS1, BAZ1B, BAZ2A, BAZ2B, BBC3, BBIP1, BBLN,
BBS1, BBS10, BBS12, BBS4, BBS7, BBS7-DT, BBX, BCAN, BCAR1, BCAR3, BCAS2, BCAS3, BCDIN3D-AS1, BCKDHA, BCKDHB, BCL10, BCL2L1, BCL2L12, BCL2L13, BCL2L14, BCL2L2, BCL2L2-PABPN1, BCL6, BCL7B, BCL7C,
BCL9, BCL9L, BCLAF1, BCO2, BCS1L, BDH2, BDNF, BDNF-AS, BDP1, BEGAIN, BEND3, BEST1, BET1, BET1L, BEX2, BFAR, BFSP1, BHLHE41, BICD1, BIRC2, BIRC3, BISPR, BIVM, BKGD, BLCAP,
BLNK, BLOC1S1, BLOC1S2, BLOC1S3, BLOC1S4, BLOC1S5, BLOC1S5-TXNDC5, BLOC1S6, BLTP3A, BLVRA, BLZF1, BMERB1, BMF, BMP2, BMP4, BMP6, BMS1, BMS1P1, BMS1P4, BMS1P4-AGAP5, BMX, BNIP1, BNIP2, BOD1, BOLA1,
BOLA3, BORA, BORCS5, BORCS7, BORCS8, BPGM, BPHL, BPIFA4P, BPNT1, BPNT2, BRAF, BRCA1, BRD10, BRD2, BRD7P5, BRD8, BRF2, BRI3, BRI3BP, BRINP2, BRINP3, BRINP3-DT, BRIP1, BRMS1, BRMS1L,
BROX, BRPF1, BRPF3, BRSK1, BRWD1, BSDC1, BSG, BST2, BTAF1, BTBD10, BTBD18, BTBD2, BTBD3, BTBD7, BTBD8, BTC, BTD, BTF3, BTF3L4, BTG1, BTK, BTN2A1, BTN3A1, BTN3A3, BTRC,
BUB1, BUB1B, BUB3, BUD23, BX284668.6, BYSL, BZW1, BZW2, C10orf143, C10orf88, C10orf88B, C10orf95-AS1, C11orf52, C11orf58, C11orf65, C11orf68, C11orf71, C11orf96, C11orf98, C12orf43, C12orf57, C12orf60, C12orf74, C12orf75, C12orf76,
C14orf119, C14orf93, C17orf75, C19orf12, C19orf38, C19orf44, C19orf48P, C19orf53, C19orf81, C1D, C1GALT1, C1orf105, C1orf116, C1orf159, C1orf174, C1orf21, C1orf210, C1orf226, C1orf35, C1orf56, C1orf74, C1QTNF2, C1QTNF6, C1R, C20orf203,
C20orf96, C21orf91, C22orf39, C22orf46P, C2CD3, C2CD4A, C2CD5, C2orf42, C2orf68, C2orf72, C2orf92, C3, C3orf36, C3orf38, C4orf33, C4orf36, C4orf46, C4orf54, C5, C5AR1, C5orf15, C5orf22, C5orf34, C5orf47, C6orf120,
C6orf136, C6orf52, C6orf58, C6orf62, C6orf89, C8orf44, C9orf43, C9orf72, C9orf78, C9orf85, CA11, CA12, CA13, CA2, CA8, CAB39L, CABIN1, CABP1, CABYR, CACFD1, CACNA1A, CACNA1G-AS1, CACNA2D1, CACNB2, CACTIN,
CACYBP, CADM1, CADM2, CADM4, CADPS2, CAGE1, CALCOCO1, CALCOCO2, CALD1, CALHM2, CALHM4, CALM1, CALM2, CALR, CALR3, CAMLG, CAMTA1, CAND1, CANX, CAP1, CAP2, CAPN1, CAPN1-AS1, CAPN10, CAPN13,
CAPN15, CAPN2, CAPN3, CAPN7, CAPNS1, CAPRIN1, CAPRIN2, CAPS2, CAPZA2, CAPZB, CARD14, CARD16, CARD19, CARF, CARMIL1, CARNMT1, CARS1, CARS2, CASC11, CASKIN2, CASP1, CASP6, CASP9, CASTOR3P, CASZ1,
CAT, CATSPERD, CATSPERE, CAV2, CBFA2T3, CBL, CBLB, CBLC, CBLL1-AS1, CBR1, CBR4, CBX1, CBX3, CBX5, CBY1, CC2D1B, CC2D2A, CC2D2B, CCAR1, CCAR2, CCDC106, CCDC107, CCDC112, CCDC116, CCDC117,
CCDC12, CCDC121, CCDC125, CCDC126, CCDC13, CCDC14, CCDC142, CCDC144NL, CCDC146, CCDC149, CCDC15, CCDC157, CCDC159, CCDC163, CCDC171, CCDC174, CCDC175, CCDC18, CCDC183, CCDC186, CCDC191, CCDC192, CCDC198, CCDC22, CCDC25,
CCDC28A, CCDC28A-AS1, CCDC28B, CCDC3, CCDC30, CCDC32, CCDC43, CCDC47, CCDC51, CCDC59, CCDC61, CCDC71, CCDC71L, CCDC77, CCDC80, CCDC85C, CCDC86, CCDC87, CCDC88B, CCDC88C, CCDC9, CCDC91, CCDC97, CCHCR1, CCK,
CCKBR, CCL27, CCM2, CCN1, CCNA2, CCNB1, CCNB1IP1, CCNB2, CCNC, CCND1, CCND3, CCNE2, CCNG1, CCNG2, CCNI, CCNI2, CCNJL, CCNK, CCNL1, CCNT1, CCNYL2, CCP110, CCPG1, CCR10, CCS,
CCSAP, CCSER1, CCT2, CCT3, CCT5, CCT6B, CCT6P1, CCT7, CCT8, CCZ1P1, CD101-AS1, CD164, CD19, CD27-AS1, CD2BP2, CD300LB, CD320, CD4, CD53, CD63, CD68, CD70, CD81, CD8A, CDC123,
CDC16, CDC20, CDC20-DT, CDC23, CDC25A, CDC25C, CDC26, CDC27, CDC37, CDC37L1, CDC37L1-DT, CDC40, CDC42BPA, CDC42BPB, CDC42EP3, CDC42SE1, CDC45, CDC50A, CDC50B, CDC6, CDC7, CDCA2, CDCA3, CDCA7, CDCA8,
CDH10, CDH11, CDH15, CDH22, CDH24, CDH26, CDH3, CDIN1, CDIP1, CDIPT, CDIPTOSP, CDK1, CDK11A, CDK12, CDK13, CDK16, CDK19, CDK2, CDK20, CDK2AP2, CDK4, CDK5, CDK5RAP1, CDK5RAP2, CDK5RAP3,
CDK8, CDKAL1, CDKL3, CDKL4, CDKL5, CDKN1B, CDKN2C, CDKN2D, CDKN3, CDNF, CDON, CDR2, CDR2-DT, CDR2L, CDS2, CDV3, CEACAM19, CEBPB-AS1, CEBPZ, CEBPZOS, CELF3, CELF5, CELF6, CELSR3, CEMIP2,
CENPA, CENPC, CENPE, CENPF, CENPK, CENPL, CENPM, CENPN, CENPO, CENPP, CENPQ, CENPT, CENPU, CENPW, CENPX, CEP104, CEP112, CEP120, CEP126, CEP128, CEP152, CEP162, CEP164, CEP20, CEP250,
CEP290, CEP295, CEP350, CEP41, CEP44, CEP55, CEP57L1, CEP63, CEP68, CEP70, CEP78, CEP85, CEP85L, CEP89, CEP95, CEP97, CEPT1, CERS4, CERS6-AS1, CERT1, CES3, CETN3, CETN3-AS1, CFAP119, CFAP126,
CFAP20, CFAP206, CFAP263, CFAP276, CFAP298, CFAP298-TCP10L, CFAP36, CFAP410, CFAP418, CFAP52, CFAP54, CFAP57, CFAP58, CFAP58-DT, CFAP65, CFAP65-AS1, CFAP68, CFAP69, CFAP70, CFAP73, CFAP74, CFAP91, CFAP95, CFAP95-DT, CFAP97,
CFL1, CFL1P1, CGB1, CGGBP1, CGN, CGRRF1, CHAC1, CHAD, CHAF1A, CHCHD10, CHCHD2, CHCHD3, CHCHD4, CHCHD5, CHCHD6, CHD1, CHD1L, CHD2, CHD3, CHD4, CHD6, CHD8, CHD9, CHDH, CHEK2,
CHFR, CHIC2, CHIT1, CHKA, CHKB-DT, CHLSN, CHM, CHMP1B, CHMP2A, CHMP2B, CHMP3, CHMP3-AS1, CHMP4A, CHMP4B, CHMP4C, CHMP5, CHMP6, CHMP7, CHN1, CHORDC1, CHPF, CHPT1, CHRAC1, CHRM1-AS1, CHRM2,
CHRM3, CHRNA2, CHRNA5, CHRNB1, CHRNE, CHST10, CHST15, CHSY1, CHTF8, CHTOP, CHUK, CHURC1, CHURC1-FNTB, CIAO2A, CIAO3, CIART, CIC, CIPC, CIRBP, CIRSR, CISD1, CISD3, CISTR, CIT, CITED2,
CITED4, CKAP2, CKAP2-DT, CKAP2L, CKLF, CKLF-CMTM1, CKS1B, CKS2, CLASP1, CLASP2, CLCC1, CLCF1, CLCN2, CLCN3, CLCN6, CLDN14, CLDN4, CLDND1, CLEC16A, CLGN, CLHC1, CLIP1, CLIP2, CLK2, CLK3,
CLN3, CLN6, CLNK, CLNS1A, CLP1, CLPB, CLPP, CLPTM1, CLPX, CLRN3, CLSPN, CLSTN2, CLSTN3, CLTC, CLTCL1, CLUH, CLUHP3, CLVS2, CLYBL, CMC1, CMC2, CMPK2, CNBD2, CNDP2, CNEP1R1,
CNIH1, CNIH4, CNKSR1, CNKSR3, CNN2P6, CNNM1, CNNM2, CNNM3, CNOT1, CNOT10, CNOT12, CNOT3, CNOT8, CNOT9, CNP, CNPY2, CNPY4, CNST, CNTD1, CNTN1, CNTN2, CNTN5, CNTNAP1, CNTNAP2, CNTRL,
CNTROB, COA4, COA6, COASY, COCH-AS1, COG1, COG2, COG3, COG4, COG5, COG6, COG8, COL11A1, COL16A1, COL17A1, COL1A1, COL21A1, COL25A1, COL25A1-DT, COL4A5, COL4A6, COL6A4P1, COL9A3, COLCA1, COLGALT1,
COMMD10, COMMD2, COMMD3, COMMD3-BMI1, COMMD6, COMMD7, COMMD8, COMT, COP1, COPA, COPB1, COPE, COPS2, COPS3, COPS4, COPS5, COPS7A, COPS7B, COPZ1, COQ10B, COQ2, COQ3, COQ4, COQ6, COQ7,
COQ7-DT, COQ8A, COQ8B, CORIN-AS1, CORO1C, CORO2A, CORO7, COX10, COX10-DT, COX11, COX14, COX15, COX16, COX17, COX18, COX20, COX5A, COX5B, COX6B1, COX7A2, COX7B, COX7C, COX8A, COXFA4, COXFA4L2,
CP, CPAMD8, CPAP, CPB1, CPB2-AS1, CPE, CPEB2, CPEB4, CPLX1, CPLX2, CPNE1, CPNE4, CPOX, CPS1, CPSF2, CPSF7, CPT1C, CPT2, CPVL, CRACD, CRADD, CRAMP1, CRAT, CRB1, CRB3,
CREB1, CREB3, CREB3L1, CREB3L2, CREB3L3, CREB3L4, CREBRF, CREBZF, CREG1, CREG2, CREM, CRHR1, CRIPT, CRISPLD2, CRK, CRKL, CROCCP2, CROCCP3, CRTAM, CRTAP, CRTC2, CRY2, CRYBB2P1, CRYBG1, CRYGEP,
CRYGS, CRYZ, CRYZL1, CRYZL2P-SEC16B, CS, CSAG1, CSAG4, CSDE1, CSE1L, CSE1L-DT, CSGALNACT2-DT, CSMD1, CSMD3, CSNK1A1, CSNK1E, CSNK1G1, CSNK1G2, CSNK1G3, CSNK2A1, CSNK2B, CSPP1, CSRNP2, CSRNP3, CSTF1, CSTF2T,
CSTF3, CSTF3-DT, CSTPP1, CTB-1I21.1, CTB-30L5.1, CTDNEP1, CTDP1, CTDSP1, CTDSPL2, CTNNBIP1, CTNNBL1, CTNND1, CTNND2, CTNS, CTR9, CTSH, CTSS, CTTNBP2NL, CTU1, CTXND1, CU104787.1, CUEDC1, CUEDC2, CUL2, CUL4B,
CUL7, CUTA, CUTALP, CUTC, CWC15, CWC22, CWC25, CWC27, CWF19L1, CWF19L2, CXCL10, CXCL17, CXCL3, CXCL8, CXXC1, CYB561A3, CYB5B, CYB5D1, CYB5R4, CYB5R5, CYC1, CYCS, CYLD, CYLD-AS1, CYP19A1,
CYP1B1, CYP1B1-AS1, CYP27A1, CYP27B1, CYP2C8, CYP2R1, CYP39A1, CYP3A43, CYP51A1, CYP51A1-AS1, CYTH2, DAAM1, DAB2, DACH2, DACT3, DACT3-AS1, DAD1, DAG1, DAGLB, DALRD3, DAND5, DAPK3, DARS2, DAXX, DAZAP1,
DBF4, DBF4B, DBNDD1, DBNL, DBP, DBT, DBX2, DCAF1, DCAF11, DCAF12, DCAF13, DCAF15, DCAF16, DCAF4, DCAF6, DCAF7, DCAF8, DCAF8-DT, DCAKD, DCC, DCDC1, DCLRE1A, DCLRE1B, DCLRE1C, DCN,
DCP1A, DCP2, DCPH1, DCTN1, DCTN2, DCTN3, DCTN4, DCTN6, DCTN6-DT, DCTPP1, DCUN1D3, DCUN1D4, DCUN1D5, DCXR, DCXR-DT, DDA1, DDAH1, DDAH2, DDHD2, DDI2, DDIAS, DDIT3, DDIT4, DDN, DDR1,
DDRGK1, DDX10, DDX17, DDX18, DDX19A, DDX19A-DT, DDX19B, DDX20, DDX21, DDX23, DDX27, DDX39A, DDX3X, DDX3Y, DDX41, DDX42, DDX47, DDX49, DDX5, DDX50, DDX52, DDX59, DDX59-AS1, DEAF1, DECR1,
DEDD2, DEF6, DEF8, DEFB112, DEGS1, DEGS2, DELE1, DEMA1, DENND2B, DENND3, DENND3-AS1, DENND4A, DENND4B, DENND4C, DENND5B-AS1, DENND6A, DENR, DEPDC4, DEPP1, DEPTOR, DERA, DERL1, DERL2, DERL3, DESI1,
DESI2, DET1, DEXI, DFFB, DGCR8, DGKA, DGKD, DGKH, DGKQ, DGKZ, DGUOK, DGUOK-AS1, DHCR24, DHDDS, DHFR, DHFR2, DHPS, DHRS1, DHRS13, DHRS3, DHRS7B, DHTKD1, DHX15, DHX16, DHX29,
DHX30, DHX33, DHX34, DHX36, DHX37, DHX38, DHX40, DHX58, DHX8, DHX9, DIAPH1, DIAPH1-AS1, DIAPH2, DIAPH3, DICER1, DIP2A, DIP2B, DIP2C, DIP2C-AS1, DIS3, DIS3L, DISP1, DIXDC1, DKK2, DKKL1,
DLAT, DLEU2, DLG2, DLG3, DLG4, DLG5, DLGAP2, DLGAP4, DLGAP5, DLL4, DLX1, DLX2-DT, DMAC1, DMAC2, DMAC2L, DMAP1, DMPK, DMRTA1, DMWD, DMXL1, DMXL2, DNAAF1, DNAAF9, DNAH12, DNAH14,
DNAH2, DNAH5, DNAH9, DNAI1, DNAI3, DNAI7, DNAJA3, DNAJB1, DNAJB11, DNAJB12, DNAJB2, DNAJB4, DNAJB5, DNAJB5-DT, DNAJB9, DNAJC1, DNAJC10, DNAJC13, DNAJC14, DNAJC16, DNAJC17, DNAJC18, DNAJC19, DNAJC2, DNAJC22,
DNAJC24, DNAJC25, DNAJC25-GNG10, DNAJC28, DNAJC30, DNAJC4, DNAJC5B, DNAJC6, DNAJC7, DNAJC8, DNAJC9-AS1, DNALI1, DNASE1, DNM1L, DNM2, DNM3, DNMBP, DNMT1, DNPEP, DNTTIP2, DOC2A, DOCK4, DOCK6, DOCK7, DOHH,
DOK6, DONSON, DOP1B, DORIP1, DPAGT1, DPF1, DPF2, DPH1, DPH2, DPH3, DPH5, DPH5-DT, DPH6-DT, DPM2, DPM3, DPP3, DPP9, DPY19L2, DPY30, DPYD, DPYSL2, DQX1, DR1, DRAM2, DRAP1,
DRC10, DRC2, DRC3, DRC7, DRC8, DRC9, DRG1, DROSHA, DSCAM-AS1, DSCR4, DSCR8, DSE, DSEL, DSN1, DST, DSTN, DSTYK, DTD1, DTL, DTX4, DUBR, DUOX2, DUOXA2, DUS3L, DUSP10,
DUSP11, DUSP16, DUSP19, DUSP22, DUSP23, DUSP3, DUSP4, DUSP6, DUSP7, DUT, DUX4L33, DVL2, DXO, DYNC1H1, DYNC1I2, DYNC2I1, DYNC2I2, DYNLRB1, DYNLRB2, DYNLT1, DYRK1A, DYRK1B, DYRK2, DZANK1, DZIP1,
E2F2, E2F3, E2F4, E2F5, E2F6, E2F7, E2F8, EAF2, EARS2, EBAG9, EBF1, EBLN3P, EBNA1BP2, EBP, ECD, ECE1, ECE2, ECH1, ECHDC2, ECI1, ECPAS, ECSIT, ECT2, EDEM1, EDEM2,
EDEM3, EDRF1, EDRF1-DT, EEA1, EED, EEF1A1, EEF1A1P23, EEF1A1P45, EEF1AKMT3, EEF1B2, EEF1E1, EEF1G, EEFSEC, EEIG2, EEPD1, EFCAB10, EFCAB11, EFCAB14, EFCAB6, EFCAB6-DT, EFCAB7, EFHB, EFHC1, EFL1, EFNA1,
EFNA3, EFNA4, EFNA4-EFNA3, EFNB1, EFR3A, EGF, EGLN2, EGLN3, EGR2, EHBP1, EHBP1L1, EHD4, EHF, EHHADH, EHMT2, EID1, EID2, EID2B, EIF1, EIF1AD, EIF1AY, EIF1P4, EIF2A, EIF2AK3, EIF2AK3-DT,
EIF2AK4, EIF2B1, EIF2B2, EIF2B3, EIF2B4, EIF2B5, EIF2D, EIF2S1, EIF2S2, EIF2S3, EIF3A, EIF3B, EIF3D, EIF3E, EIF3F, EIF3H, EIF3I, EIF3J, EIF3J-DT, EIF3K, EIF3L, EIF3M, EIF4A1, EIF4A2, EIF4A3,
EIF4E3, EIF4EBP3, EIF4ENIF1, EIF4G1, EIF4G2, EIF4G3, EIF4H, EIF5, EIF5A, EIF6, EIPR1, ELAC2, ELAPOR1, ELAVL1, ELAVL2, ELF1, ELF2, ELF3, ELK3, ELK4, ELL, ELL3, ELMO1, ELMO2, ELMOD2,
ELMOD3, ELN, ELOA, ELOA-AS1, ELOB, ELOC, ELOF1, ELOVL3, ELOVL6, ELOVL7, ELP1, ELP3, ELP4, ELP5, ELP6, EMB, EMC10, EMC2, EMC3, EMC4, EMC6, EMC8, EMC9, EME1, EMG1,
EMG1-1, EML2, EML5, EML6, EMP3, EMSY, EMSY-DT, ENC1, ENDOG, ENDOV, ENKUR, ENO1, ENO1-AS1, ENO3, ENOX2, ENPP1, ENPP3, ENSG00000004866, ENSG00000063587, ENSG00000064489, ENSG00000069712, ENSG00000100101, ENSG00000105793, ENSG00000105889, ENSG00000115239,
ENSG00000116957, ENSG00000119812, ENSG00000120341, ENSG00000120709, ENSG00000124224, ENSG00000130703, ENSG00000132204, ENSG00000133961, ENSG00000139323, ENSG00000140650, ENSG00000141858, ENSG00000141979, ENSG00000144785, ENSG00000145391, ENSG00000149557, ENSG00000152926, ENSG00000156273, ENSG00000159216, ENSG00000159239, ENSG00000163156, ENSG00000164393, ENSG00000166272, ENSG00000166848, ENSG00000167807, ENSG00000169093,
ENSG00000171570, ENSG00000174840, ENSG00000176124, ENSG00000176700, ENSG00000176912, ENSG00000177447, ENSG00000178734, ENSG00000179082, ENSG00000179362, ENSG00000180385, ENSG00000181222, ENSG00000182912, ENSG00000184220, ENSG00000185168, ENSG00000185638, ENSG00000186369, ENSG00000186493, ENSG00000186854, ENSG00000187172, ENSG00000187534, ENSG00000187812, ENSG00000188223, ENSG00000188365, ENSG00000196096, ENSG00000196295,
ENSG00000196605, ENSG00000196826, ENSG00000196951, ENSG00000197182, ENSG00000197912, ENSG00000197943, ENSG00000198277, ENSG00000200084, ENSG00000203441, ENSG00000203709, ENSG00000203761, ENSG00000204055, ENSG00000204060, ENSG00000204709, ENSG00000204787, ENSG00000205464, ENSG00000205794, ENSG00000206120, ENSG00000206828, ENSG00000211808, ENSG00000212127, ENSG00000212978, ENSG00000213082, ENSG00000213204, ENSG00000213297,
ENSG00000213310, ENSG00000213430, ENSG00000213904, ENSG00000213999, ENSG00000214106, ENSG00000214433, ENSG00000214439, ENSG00000214546, ENSG00000214559, ENSG00000214886, ENSG00000214900, ENSG00000214999, ENSG00000215067, ENSG00000215110, ENSG00000215146, ENSG00000215154, ENSG00000215237, ENSG00000215452, ENSG00000216331, ENSG00000216519, ENSG00000216775, ENSG00000217094, ENSG00000217643, ENSG00000217897, ENSG00000223396,
ENSG00000223458, ENSG00000223473, ENSG00000223505, ENSG00000223546, ENSG00000223653, ENSG00000223734, ENSG00000223745, ENSG00000223797, ENSG00000223831, ENSG00000224032, ENSG00000224059, ENSG00000224157, ENSG00000224321, ENSG00000224358, ENSG00000224366, ENSG00000224505, ENSG00000224579, ENSG00000224614, ENSG00000224730, ENSG00000224758, ENSG00000224786, ENSG00000224897, ENSG00000225039, ENSG00000225055, ENSG00000225336,
ENSG00000225386, ENSG00000225506, ENSG00000225513, ENSG00000225727, ENSG00000225745, ENSG00000225813, ENSG00000225858, ENSG00000225969, ENSG00000225975, ENSG00000226211, ENSG00000226239, ENSG00000226314, ENSG00000226330, ENSG00000226510, ENSG00000226580, ENSG00000226819, ENSG00000226840, ENSG00000226900, ENSG00000227038, ENSG00000227383, ENSG00000227491, ENSG00000227492, ENSG00000227540, ENSG00000227671, ENSG00000227702,
ENSG00000227775, ENSG00000227790, ENSG00000227799, ENSG00000227864, ENSG00000227910, ENSG00000227946, ENSG00000228111, ENSG00000228146, ENSG00000228167, ENSG00000228175, ENSG00000228261, ENSG00000228288, ENSG00000228327, ENSG00000228350, ENSG00000228393, ENSG00000228404, ENSG00000228624, ENSG00000228737, ENSG00000228791, ENSG00000228839, ENSG00000228903, ENSG00000228933, ENSG00000229015, ENSG00000229131, ENSG00000229303,
ENSG00000229388, ENSG00000229435, ENSG00000229582, ENSG00000229595, ENSG00000229666, ENSG00000229766, ENSG00000230021, ENSG00000230061, ENSG00000230185, ENSG00000230216, ENSG00000230310, ENSG00000230400, ENSG00000230530, ENSG00000230593, ENSG00000230658, ENSG00000230866, ENSG00000231150, ENSG00000231154, ENSG00000231170, ENSG00000231188, ENSG00000231208, ENSG00000231294, ENSG00000231331, ENSG00000231424, ENSG00000231547,
ENSG00000231622, ENSG00000231827, ENSG00000231988, ENSG00000232022, ENSG00000232212, ENSG00000232445, ENSG00000232909, ENSG00000233021, ENSG00000233081, ENSG00000233098, ENSG00000233203, ENSG00000233255, ENSG00000233270, ENSG00000233396, ENSG00000233491, ENSG00000233509, ENSG00000233639, ENSG00000233672, ENSG00000233695, ENSG00000233705, ENSG00000233723, ENSG00000233766, ENSG00000233836, ENSG00000234076, ENSG00000234494,
ENSG00000234678, ENSG00000234699, ENSG00000234816, ENSG00000234928, ENSG00000235079, ENSG00000235159, ENSG00000235214, ENSG00000235237, ENSG00000235354, ENSG00000235371, ENSG00000235479, ENSG00000235489, ENSG00000235595, ENSG00000235790, ENSG00000235911, ENSG00000235944, ENSG00000235957, ENSG00000235967, ENSG00000236017, ENSG00000236021, ENSG00000236053, ENSG00000236269, ENSG00000236514, ENSG00000236615, ENSG00000236617,
ENSG00000236643, ENSG00000237054, ENSG00000237158, ENSG00000237193, ENSG00000237268, ENSG00000237389, ENSG00000237436, ENSG00000237553, ENSG00000237555, ENSG00000237557, ENSG00000237980, ENSG00000238042, ENSG00000238246, ENSG00000239523, ENSG00000239828, ENSG00000239911, ENSG00000239941, ENSG00000239944, ENSG00000239969, ENSG00000240050, ENSG00000240429, ENSG00000240524, ENSG00000240790, ENSG00000241073, ENSG00000241143,
ENSG00000241411, ENSG00000241754, ENSG00000241990, ENSG00000242073, ENSG00000242242, ENSG00000242602, ENSG00000242759, ENSG00000243276, ENSG00000243491, ENSG00000244300, ENSG00000244573, ENSG00000244627, ENSG00000244879, ENSG00000245281, ENSG00000245322, ENSG00000245330, ENSG00000245526, ENSG00000245552, ENSG00000245694, ENSG00000245750, ENSG00000245904, ENSG00000245958, ENSG00000246250, ENSG00000246560, ENSG00000246982,
ENSG00000247199, ENSG00000248050, ENSG00000248101, ENSG00000248161, ENSG00000248350, ENSG00000248365, ENSG00000248740, ENSG00000248926, ENSG00000248942, ENSG00000249345, ENSG00000249362, ENSG00000249494, ENSG00000249540, ENSG00000249572, ENSG00000249745, ENSG00000249773, ENSG00000249846, ENSG00000249956, ENSG00000249967, ENSG00000249985, ENSG00000249996, ENSG00000250061, ENSG00000250129, ENSG00000250299, ENSG00000250613,
ENSG00000250629, ENSG00000250678, ENSG00000250750, ENSG00000250767, ENSG00000250770, ENSG00000250938, ENSG00000251015, ENSG00000251079, ENSG00000251131, ENSG00000251151, ENSG00000251298, ENSG00000251301, ENSG00000251396, ENSG00000251445, ENSG00000251461, ENSG00000251535, ENSG00000251550, ENSG00000251685, ENSG00000253133, ENSG00000253217, ENSG00000253266, ENSG00000253320, ENSG00000253330, ENSG00000253395, ENSG00000253434,
ENSG00000253477, ENSG00000253512, ENSG00000253535, ENSG00000253549, ENSG00000253553, ENSG00000253567, ENSG00000253582, ENSG00000253603, ENSG00000253618, ENSG00000253677, ENSG00000253695, ENSG00000253720, ENSG00000253832, ENSG00000254363, ENSG00000254456, ENSG00000254483, ENSG00000254537, ENSG00000254554, ENSG00000254583, ENSG00000254692, ENSG00000254732, ENSG00000254860, ENSG00000254893, ENSG00000254929, ENSG00000254941,
ENSG00000255045, ENSG00000255073, ENSG00000255104, ENSG00000255139, ENSG00000255198, ENSG00000255221, ENSG00000255267, ENSG00000255292, ENSG00000255326, ENSG00000255330, ENSG00000255339, ENSG00000255432, ENSG00000255439, ENSG00000255471, ENSG00000255507, ENSG00000255508, ENSG00000255513, ENSG00000255517, ENSG00000255533, ENSG00000255568, ENSG00000255583, ENSG00000255663, ENSG00000255725, ENSG00000255966, ENSG00000256028
